Set: nervous system development (GO:0007399)
Species: Caenorhabditis elegans
Database: WormEnrichr library GO Biological Process AutoRIF
Set type: genes linked to the term through PubMed papers that mention both

Genes (76):
aak-2 act-1 act-2 aex-2 age-1 casy-1 catp-6 ced-10 clr-1 daf-16 daf-2 daf-28 daf-7 dim-1 djr-1.1 dlk-1 dma-1 dpff-1 egl-44 egl-46 F26H9.5 gbb-2 gcy-35 glr-1 glr-5
him-8 hlh-14 hpo-30 ins-1 jkk-1 jnk-1 lig-4 lin-12 lin-14 mec-3 mec-4 mig-15 mig-2 mlk-1 mpk-1 nab-1 nhr-1 nlg-1 nlp-3 nlp-40 nsy-1 octr-1 odr-2 oig-1 osm-11
pdfr-1 pdr-1 phdh-1 rac-2 ref-2 rpm-1 sbt-1 sir-2.1 ssu-1 sup-26 syd-1 tiam-1 trx-3 trx-4 trxr-1 txl-1 ubr-1 unc-25 unc-3 unc-30 unc-40 unc-50 unc-55 unc-6 unc-86
Y62E10A.13
